Tristetraprolin (TTP, ZFP36) binds and destabilizes mRNA
Rattus norvegicus, Reactome, Enrichment Map gene sets

Identifier: R-RNO-450513.1
Note: members projected from human orthologs

Genes (17):
Xrn1 Exosc9 Dis3 Exosc7 Dcp1a Mapkapk2 Dcp2 Exosc4 Exosc8 Exosc5 Exosc1 Exosc2 Ywhab Exosc3 Zfp36 Tnpo1 Exosc6
